Organism: Danio rerio
Source: Alliance of Genome Resources disease annotations
Evidence codes: IEA electronic annotation

Associated genes (1):
- ubr1 (ubiquitin protein ligase E3 component n-recognin 1): implicated via orthology, IEA based on UBR1 (Hsa), Ubr1 (Mmu)

Disease: Johanson-Blizzard syndrome
A syndrome that involves abnormal development of the pancreas, nose and scalp, with mental retardation, hearing loss and growth failure. It is inherited in an autosomal recessive manner.
Identifier: DOID:14694
Synonyms: ectodermal dysplasia-exocrine pancreatic insufficiency; JBS; malabsorption-ectodermal dysplasia-nasal alar hypoplasia; nasal alar hypoplasia, hypothyroidism, pancreatic achylia, and congenital deafness; nasal alar hypoplasia, hypothyroidism, pancreatic achylia, congenital deafness
Parent terms: is a autosomal recessive disease; is a sensorineural hearing loss; is a imperforate anus; is a intellectual disability; is a exocrine pancreatic insufficiency; is a hypothyroidism; is a ectodermal dysplasia; is a syndrome; is a Growth Disorders
